Organism: Drosophila melanogaster
Source: Gene Ontology annotations
Aspect: biological process
Evidence codes: IMP mutant phenotype

Genes annotated directly (3):
- Ehbp1 (Eps15 homology domain containing protein-binding protein 1): involved in, IMP PMID:27404358
- Crag (Calmodulin-binding protein related to a Rab3 GDP/GTP exchange protein): involved in, IMP PMID:27404358
- Rab10 (Rab10): involved in, IMP PMID:27404358

Further genes annotated to more specific terms (2):
Rab8, strat

GO term: basement membrane constituent secretion
The controlled release of molecules that form the basement membrane, including carbohydrates and glycoproteins by a cell.
Identifier: GO:0061864
Parent terms: is a extracellular matrix constituent secretion
Child terms with annotated genes: polarized secretion of basement membrane proteins in epithelium (2)
